Organism: Mus musculus
Source: DoRothEA, low-confidence levels D and E
Confidence scale: A (highest, curated) to E (lowest, predicted from motifs or co-expression)

Confidence E, positive mode of regulation (220):
2510002D24Rik 4933405L10Rik 4933427D14Rik Aamdc Acbd4 Add1 Aip Akt3 Alkbh1 Ampd3 Amz2 Anapc16 Anks3 Apbb1 Arhgap10 Arhgef17 Arhgef25 Arl3 Arl6ip4 Bivm Brd3os Cacnb1 Caml Cbx7 Ccnb1ip1
Cdadc1 Cdipt Cdk9 Cdkn1b Cep68 Cers5 Cfap36 Cln5 Clpb Commd6 Copg1 Cramp1 Crtap Crtc3 Cry2 Cryzl1 Csnk1e Ctsb Ctsf Czib Dcp1b Dhcr7 Dipk1b Dnajc18 Dph7
Dtx3 Efemp2 Efhd1 Eid2b Eif3f Eif3g Eif3h Eif3l Eif4enif1 Emd Enkd1 Eno2 Epc1 Ercc5 Evc2 Ezh1 Fbxo31 Fbxw4 Fcgr2b Fcgr3 Fkbp8 Flt3l Fmc1 Fxyd1 Gon4l
Gprasp1 Grik5 Gtf2ird2 H2aj H2az2 Habp4 Hand2 Helq Hid1 Hrc Il11ra1 Il11ra2 Ilkap Ing1 Inpp5a Iscu Kank2 Kat8 Klhdc1 Lama5 Lamb2 Lgi4 Lims2 Lrch1 Lrch2
Maf1 Magi2 Maml1 Map3k3 Map7d3 Mast2 Mecp2 Mill1 Mill2 Mob2 Mrps21 Mutyh Naca Nacad Negr1 Nek9 Nenf Nfatc4 Ngdn Npr2 Nr2f2 Nt5c3b Numbl P4hb Parl
Parp6 Pcbp4 Pcnp Pde1a Pfdn5 Phf1 Phf2 Piwil4 Pkd2 Plcg1 Pou6f1 Ppif Ppp1r3f Prkra Prpf3 Prrt1 Rab11fip3 Radil Rbm47 Rgs11 Rnf180 Rnf5 Rpl14 Rpl19 Rpl22
Rpl29 Rpl37 Rpl4 Rps25 Rps27rt Rragb Rras Sarnp Scamp2 Scmh1 Sgf29 Slc25a38 Snrpn Sobp Sorbs3 Spata6 Spry2 Ssbp2 St6galnac6 Stmn4 Taf3 Tars3 Tcea2 Tceal1 Terf2ip
Thap7 Thoc1 Thyn1 Timm9 Tmem240 Tmem50b Tmem8b Tmod2 Tnfsf12 Tns2 Tomm7 Trpc1 Trpv4 Tsc22d1 Tspyl2 Ttf1 Tubg2 Tulp3 Uimc1 Usp13 Uvrag Vamp2 Vdac1 Vps72 Wnt6
Xpa Zbtb4 Zc3h10 Zcwpw1 Zfand1 Zfp2 Zfp251 Zfp28 Zfp358 Zfp438 Zfp637 Zfp647 Zfp7 Zfp763 Zfp9 Zkscan14 Zkscan17 Zrsr2-ps1 Zscan18 Zscan21

Transcription factor: Zfp947 (zinc finger protein 947)
